phosphoric ester hydrolase activity
Homo sapiens, Harmonizome dataset GO Molecular Function Annotations 2025

Catalysis of the reaction: RPO-R' + H2O = RPOOH + R'H. This reaction is the hydrolysis of any phosphoric ester bond, any ester formed from orthophosphoric acid, O=P(OH)3. (Gene Ontology, GO_0042578)

Link: http://amigo.geneontology.org/amigo/term/GO:0042578
Set type: molecular function
Association: gene-molecular function associations from curated gene annotations
Measurement: association by literature curation

Genes (53):
APEX1, PLCXD2, MPPED2, PLCXD1, DUSP5, DUSP13B, ATP1A2, DUSP12, PTPRJ, DUSP15, ENPP1, PANK4, DUSP13A, FRA10AC1, NHLRC1, HDHD2, SMPDL3A, GDPD1, DUSP28, ENPP6, SACM1L, DUSP11, ENPP7, PPP5C, DUSP3,
PTPRM, PXYLP1, DCPH1, SMPD2, PUDP, ACP3, DUSP16, PTPN22, PPP1CA, PPP1CC, SBF1, PHOSPHO1, EPHX2, SMPDL3B, PLCXD3, DUSP10, DUSP18, GDPD3, APEX2, PPP1CB, PTPMT1, PTPRU, LHPP, PHOSPHO2, PRUNE1,
DUSP8, SMPD3, DUSP4
